# Joubert Syndrome 18

Organism: Rattus norvegicus
Source: Rat Genome Database disease ontology annotations
Evidence codes: ISO sequence orthology

A Joubert syndrome that has material basis in homozygous mutation in the TCTN3 gene on chromosome 10q24.

Genes annotated directly (1):
- Tctn3 (tectonic family member 3): ISO from OMIM; ISO from ClinVar PMID:16199547

Identifier: DOID:0110987
Synonyms: JBTS18
Parent terms: is a Joubert syndrome
